Organism: Mus musculus
Source: Enrichr library MGI Mammalian Phenotype Level 4 2024
Set type: genes associated with a phenotype
Resource: http://www.informatics.jax.org/

Genes (27):
- Mpz (myelin protein zero)
- Plod2 (procollagen lysine, 2-oxoglutarate 5-dioxygenase 2)
- Snap29 (synaptosomal-associated protein 29)
- Kcnh6 (potassium voltage-gated channel, subfamily H (eag-related), member 6)
- Tmem258 (transmembrane protein 258)
- Pla2g6 (phospholipase A2, group VI)
- Sel1l (sel-1 suppressor of lin-12-like (C. elegans))
- Tmco1 (transmembrane and coiled-coil domains 1)
- Eef1d (eukaryotic translation elongation factor 1 delta)
- Col10a1 (collagen, type X, alpha 1)
- Prxl2a (peroxiredoxin like 2A)
- Impg2 (interphotoreceptor matrix proteoglycan 2)
- Umod (uromodulin)
- Copg1 (coatomer protein complex, subunit gamma 1)
- Plp2 (proteolipid protein 2)
- Stim1 (stromal interaction molecule 1)
- Clcc1 (chloride channel CLIC-like 1)
- Rnf186 (ring finger protein 186)
- Sec23a (SEC23 homolog A, COPII coat complex component)
- Sgpp2 (sphingosine-1-phosphate phosphatase 2)
- Creld2 (cysteine-rich with EGF-like domains 2)
- Ccpg1 (cell cycle progression 1)
- Reep6 (receptor accessory protein 6)
- Muc2 (mucin 2)
- Nmnat1 (nicotinamide nucleotide adenylyltransferase 1)
- Tmtc4 (transmembrane and tetratricopeptide repeat containing 4)
- Sidt2 (SID1 transmembrane family, member 2)

Set: Increased Endoplasmic Reticulum Stress MP:0020354
